Organism: Mus musculus
Source: Enrichr library Allen Brain Atlas
Set type: genes expressed above or below the brain average in a brain structure
Resource: http://www.brain-map.org/

Up-regulated or higher (301):
Pik3r4, Or4b1, Coq7, Prss42, Rassf4, Fancm, Gjb3, Tmem132c, Dcp1b, Gtf3c2, Abraxas2, Asb1, Tent5d, Snrnp48, Tph2, C12ORF65, Cdr2, Nsmaf, Ap1g2, Asb14, Upf2, Gga3, Cldn22, B3gat3, Rbpj,
Rab30, Mmel1, Casp9, Eya3, Helq, Trim59, Pigz, Megf11, Ptcd2, Armcx6, Chrac1, Ddx47, Slc9d1, Rtn2, Chic2, Mob2, Nanos3, Dipk1a, Tmem192, Phospho2, Dnajc5g, Rpusd4, Kcna3, Fbxw10, P2rx5,
Slc40a1, Pcdhb16, S100b, Clgn, Slc39a13, Exosc4, Myo1a, Recql5, Prdx2, Atoh1, Bcl2, Gphn, Ercc5, Plcxd3, Gjd3, Ampd2, Yif1b, Itpkc, Or56a3, Pif1, Dguok, Osgin2, Nckipsd, Ublcp1, Gsdme,
Brca2, Oasl2, Yars1, Cnst, Plekha8, Rhbdd1, Stat2, Rd3, Ttf2, Sgpp2, Mitd1, Bbs4, Gsdmd, Fsip2, Slc36a4, Abra, Zfp3, Surf2, Mospd3, Eral1, Vipr2, Ifng, Senp5, Fastkd1, Nsrp1,
Rraga, Raver1, Ube2q2, Bpifb1, Tmigd1, Ggct, Parva, Pms1, Hectd3, Glrx5, Dbx1, Sdr39u1, Ddx3x, Gstm1, Rap2c, Slc45a3, Slc29a2, Disp1, Hjurp, Exd1, Fyttd1, Paqr5, Ttbk1, Impg1, Pars2,
Eif2b3, Yes1, Npas1, Stx17, Tpd52l1, Myof, Acad11, Ttc23l, C1ORF68, Rfk, Clrn3, Cd83, Lypd6b, Taf5, Nkrf, Lsm5, Ttc9c, Tbxas1, Rhov, Iars2, S100a9, Otp, Ap2m1, Emilin3, Nipbl,
Mmp12, Pde6b, Fcf1, Paqr8, Garin5a, Fndc8, Slc27a3, Mrpl18, Usp39, Hlcs, Spmap2, Slc16a12, Bcl2l13, Edn3, Rnd2, Nyx, Bcas3, Zscan30, Nol9, Ift122, Nsun4, Higd1c, Slbp, Scamp3, Pgghg,
Copg2, Insl6, Dgcr2, Fam78b, Ube2v2, Tff3, Rnd1, Cd48, Tmem207, Ccdc51, Glrx, Tonsl, B3galt5, Foxj3, Nat1, Spp1, Sun3, Tespa1, Mcf2, Fanca, Lrrc27, Mnx1, Esyt1, Ppef1, Mkrn2,
Traf7, Dtd1, Col2a1, Tysnd1, Scn9a, Psmd5, Pdcd2, Golga4, Jak2, T, Crebl2, Mbnl1, Batf, Ankrd35, Plekhf2, Akap8, Krt16, Slc4a9, Mppe1, C4ORF19, Bbs5, Gadd45gip1, Map2k2, Ypel5, Vsx2,
Crisp1, Cast, Trim36, Rida, ZNF454, Dcun1d4, Kdm5d, Dnaaf10, Mto1, Gtf2a1l, Ermp1, Sgo1, C14ORF119, Blmh, Tmem165, Srprb, Sv2c, Nox3, Nacc2, Atad2b, Trim7, Mdh1b, Tubgcp3, Mkrn3, TAS2R60,
OR2T8, Sec24a, Pld1, Rassf5, Casp14, Rnf128, Lamtor2, Ptger2, Ppm1a, Smyd5, Entpd3, Washc3, Ddx59, Kcnj1, Cdr2l, Klf1, Dennd2c, Chaf1a, Stk31, Pstk, P2rx6, Aldoc, Zcchc17, Spsb2, Shkbp1,
Tbx15, Hpf1, Ppil3, Amtn, Gpt2, Kdm2b, Dnajc1, Napsa, Slc39a14, Nbeal2, Pgm3, Ndor1, C2ORF72, Lrrc69, Fkbp11, Csgalnact2, Sycp3, Inca1, Il22ra1, Lpp, Svopl, Retsat, Prodh2, Dnpep, Nap1l4,
ZNF384

Down-regulated or lower (300):
Aif1, Zan, Mcoln2, Itgb3bp, Mylip, Cfap65, Ttr, Aqp2, Or9a2, Spata24, Tph1, Psmd8, ZNF616, C1QTNF9B, Srpk3, Dbx2, Sycp2, Nr2f2, Zfp473, L3mbtl3, Klf15, Gdf2, Cabyr, Nipal2, Cel,
Akna, Ccdc122, Cep57, Ctdsp1, Hdc, Nkd1, Kirrel3, Zmiz1, Ankdd1b, Pbld1, Pcdhga10, Cnksr1, Ang, Fcgbp, Serpina10, Nnmt, Sh3yl1, Spata25, Glmn, Il7, Ticam1, Spic, Cnot8, Sult1b1, Rasal3,
Spam1, Lrch2, Tagln2, Rdh5, C1qtnf3, Cenpe, Tmem202, Slamf9, Mapk4, Fktn, Rcc1, Gnpnat1, Scarf1, Cntnap3, Ctsh, Mad2l2, Paqr6, Mid1, Rnf20, Pah, Or1j1, Slc22a6, Bsnd, Gpx6, Ypel1,
Igfn1, Arhgap1, Ctla4, Aqr, Agmo, Ccng1, Syt8, Unc5c, Kcng3, Tmem47, Pcdhga4, Cacna1s, Adam20, Lca5l, Fyco1, Plcb2, Zdhhc6, Slc44a4, Ifitm3, Tnik, Ugt2a3, S100a13, Prelid2, Stag3, Mthfs,
Osgep, Arl4a, ZNF446, Mybph, Syt10, Rpl27, AKR1C4, Zbbx, Map7d3, Vamp7, Fkbp10, Opn4, Hlf, Calb1, G2e3, Arid5a, Abhd15, Ticam2, INS, Drc11, Cdh3, Ephx3, Dytn, Pde6a, Kmo,
Cpa3, Ndst1, Scgb3a2, Acvr1c, Baz1a, Hs1bp3, Mybpc1, Cep57l1, Grtp1, Mertk, Odad2, Mmp28, Scube3, Tmem91, B4galt4, Fxyd3, Sh2d1a, Prex2, TTC30A, Htr5a, C2ORF49, Kcnf1, Awat1, Slc1a3, Dscam,
Samd3, P2ry6, Pknox2, Cd84, Mgst2, Dpyd, Dpep1, Sec61a1, Pheta2, Or10p1, Scube2, C19ORF67, Tmem204, Rtn4rl2, Hsd17b14, Ercc8, Fbxl7, Gng10, Adamts10, Tmem221, Rab5c, Lpar5, Sra1, Pate2, Cox7a1,
Pcdhgb5, Cxcr1, Icam5, Egfr, Fmn1, Wipf1, Or6a2, C9ORF117, Gmeb2, OR7A17, Dbf4, Rtn4rl1, Slc66a1, Tmem79, Klk12, Fam162b, Slc68a1, Ly6g5b, Nudt6, Trat1, Marchf4, Ptges3l, Gabrg3, Foxl1, Fer1l5,
Eef2kmt, Cyp17a1, Gldn, Tcp11l2, Slc34a3, Gpr15, Apbb1ip, Pcdhga7, Fzd3, Zbtb22, Cd300c, Ptchd3, Lrrc42, Slc22a14, Ehd2, Il5, C3ar1, C2ORF82, Serpinb9, Rbm44, Rfc1, F10, Rhoh, Alas2, Mei4,
ZNF778, Mis18bp1, Cstf3, Svbp, Nmu, Krt79, Tnrc18, Ndp, Ptprt, Mtbp, Fcgrt, Pard6g, Kcnk5, Slc16a7, Ramp1, Pdgfc, Plxnc1, Or52j3, Srgap1, Krt75, Npas2, Pnp, Mov10, Gldc, Bhlhe23,
Gnai2, Vwa3b, Parp4, Hes5, Ccdc57, Bik, Cyb5d2, Nek11, Foxo1, Commd1, Clps, Atp7a, Ercc6l, Ppwd1, Nr3c1, Krtcap3, Retn, Islr, Marveld1, Slc17a4, Nxph2, Lpcat3, CMTM2, Sgce, Mro,
Islr2, Hand1, Cimap1c, Lum, Frmd6, Ranbp6, Pcdhgb6, C11ORF65, Slc22a16, Cldn19, ZNF7, Amotl2, Gsc2, Marchf1, Fbxo6, Ormdl2, Pck2, Rasd2, Vash1, Slc25a18, Arl13a, Pcdhga11, Gpr33, CYP3A7, Cnn2

Gene set: r2 part of basointermediate reticular formation
